# Acinic cell carcinoma

Organism: Homo sapiens
Source: Enrichr library Rare Diseases GeneRIF ARCHS4 Predictions
Set type: genes associated with a disease
Resource: https://www.ncbi.nlm.nih.gov/gene/about-generif

Genes (200):
APLP2, TPD52L2, CAPN1, LRRC59, CTNNA1, MPRIP, AKT1S1, NACC1, TBC1D9B, INTS1, BCL9L, GRINA, SDF4, NIBAN2, NFE2L1, PTPA, TM9SF3, SCAF1, CIC, YKT6, GNA11, DLST, TM9SF4, RAD23B, UPF1,
HDLBP, SZRD1, GNB1, GALNT2, RAI1, SLC4A2, HNRNPUL2-BSCL2, TPM4, FURIN, TRIP12, RAB35, ANAPC2, ESRRA, CERS2, SEC16A, ITGB1, FBRS, BLTP2, PKM, TMEM127, CAST, PXN, WDR1, FLII, SEC61A1,
LAMP1, GANAB, GAK, SMARCD2, NCOR2, CHPF, SLC9A1, DVL3, ZSWIM8, MGAT4B, MYH9, ERF, NHSL3, MMP14, OSMR, CLTC, SEPTIN9, ZC3H7B, ZDHHC7, ABCC1, MINK1, PTPN23, TMBIM1, APH1A, KDM5C,
PRRC2A, LRP5, KIF1C, SUPT6H, ADAM15, CARM1, CTDSP2, SELENON, ANXA11, AKT1, MLEC, UBE2Z, FAM120A, PIEZO1, CAPNS1, PRPF8, GPR107, TRAF7, PCNX3, ISY1-RAB43, LAMC1, TIMP2, ERGIC1, RPS6KA4, IL13RA1,
HUWE1, ARHGAP35, RAB1B, UBE3C, SH3BP5L, NUMA1, RAB5C, SPINT1, ARHGEF11, CHPF2, PRKCSH, ATXN2L, TRIM25, CLUH, INPPL1, CLPTM1, DNM2, PLCB3, CALR, BAG6, DAG1, ITPR3, CEP170B, PTPRK, SMG5,
TAOK2, ACIN1, NUCB1, CANT1, APP, SERINC2, ADAM9, GATAD2A, HNRNPUL1, PNPLA6, MVP, CDC42BPB, ACTN1, RUSF1, LASP1, MBTPS1, ST14, GCN1, EIF4G1, SBNO2, COPG1, MAPKAPK2, GBF1, PACSIN2, TLN1,
GNB2, CNOT12, GTF3C1, SHC1, ZDHHC5, ECE1, FLNB, NDST1, SURF4, FLNA, ATP1A1, TMEM63B, CHMP4B, LMNA, AP3D1, JUP, MOGS, NOMO1, LAMB2, ACTN4, U2AF2, TGOLN2, KHNYN, P4HB, ANKRD52,
VAV2, CAPN2, MYOF, CENPB, PLXNB2, SLC12A4, CD151, GIPC1, CTNND1, RRBP1, MYO1D, SBF1, ITGB5, INF2, MYO1C, ABL1, FAM168B, LRP10, BCAR1, SCRIB, NOP9, HYOU1, SLC39A7, PHRF1, SNX33
